E2F1 (E2F transcription factor 1) (part 3 of 8)
Homo sapiens, GTRD 20.06

Method: at least one ChIP-seq meta-cluster of the factor in the promoter, -1000 to +100 bp from the transcription start site

Bound genes, continued:
ENSG00000198211 ENSG00000198948 ENSG00000200084 ENSG00000200131 ENSG00000201458 ENSG00000202187 ENSG00000202360 ENSG00000203321 ENSG00000203414 ENSG00000203441 ENSG00000203497 ENSG00000203546 ENSG00000203647 ENSG00000203706 ENSG00000203709 ENSG00000203761 ENSG00000203804 ENSG00000204055 ENSG00000204060 ENSG00000204121 ENSG00000204183 ENSG00000204188 ENSG00000204429 ENSG00000204529 ENSG00000204685
ENSG00000204709 ENSG00000204860 ENSG00000205361 ENSG00000205412 ENSG00000205464 ENSG00000205488 ENSG00000205534 ENSG00000205622 ENSG00000205716 ENSG00000205794 ENSG00000205976 ENSG00000206120 ENSG00000206145 ENSG00000206168 ENSG00000206417 ENSG00000206549 ENSG00000206828 ENSG00000211674 ENSG00000211829 ENSG00000212127 ENSG00000212380 ENSG00000212952 ENSG00000212978 ENSG00000213117 ENSG00000213126
ENSG00000213150 ENSG00000213153 ENSG00000213160 ENSG00000213204 ENSG00000213209 ENSG00000213216 ENSG00000213228 ENSG00000213279 ENSG00000213297 ENSG00000213352 ENSG00000213355 ENSG00000213383 ENSG00000213386 ENSG00000213536 ENSG00000213645 ENSG00000213713 ENSG00000213783 ENSG00000213786 ENSG00000213888 ENSG00000213904 ENSG00000213997 ENSG00000213999 ENSG00000214045 ENSG00000214077 ENSG00000214106
ENSG00000214132 ENSG00000214145 ENSG00000214161 ENSG00000214189 ENSG00000214210 ENSG00000214265 ENSG00000214283 ENSG00000214289 ENSG00000214330 ENSG00000214347 ENSG00000214369 ENSG00000214439 ENSG00000214546 ENSG00000214549 ENSG00000214559 ENSG00000214646 ENSG00000214743 ENSG00000214748 ENSG00000214796 ENSG00000214807 ENSG00000214826 ENSG00000214881 ENSG00000214900 ENSG00000214908 ENSG00000214975
ENSG00000214999 ENSG00000215067 ENSG00000215105 ENSG00000215146 ENSG00000215154 ENSG00000215156 ENSG00000215158 ENSG00000215177 ENSG00000215179 ENSG00000215237 ENSG00000215286 ENSG00000215288 ENSG00000215296 ENSG00000215311 ENSG00000215349 ENSG00000215398 ENSG00000215440 ENSG00000215447 ENSG00000215464 ENSG00000215483 ENSG00000215790 ENSG00000215838 ENSG00000215864 ENSG00000215878 ENSG00000216307
ENSG00000216331 ENSG00000216360 ENSG00000216519 ENSG00000216621 ENSG00000216663 ENSG00000216687 ENSG00000216753 ENSG00000216775 ENSG00000217041 ENSG00000217094 ENSG00000217120 ENSG00000217372 ENSG00000217566 ENSG00000217643 ENSG00000217801 ENSG00000217825 ENSG00000217862 ENSG00000218018 ENSG00000218027 ENSG00000218198 ENSG00000218213 ENSG00000218502 ENSG00000218574 ENSG00000218586 ENSG00000218617
ENSG00000218965 ENSG00000218976 ENSG00000218996 ENSG00000219222 ENSG00000219253 ENSG00000219368 ENSG00000219491 ENSG00000219806 ENSG00000219891 ENSG00000219992 ENSG00000219993 ENSG00000220139 ENSG00000220347 ENSG00000220412 ENSG00000220583 ENSG00000220804 ENSG00000220913 ENSG00000221753 ENSG00000221961 ENSG00000221990 ENSG00000222460 ENSG00000222744 ENSG00000223396 ENSG00000223398 ENSG00000223428
ENSG00000223460 ENSG00000223473 ENSG00000223475 ENSG00000223478 ENSG00000223485 ENSG00000223495 ENSG00000223505 ENSG00000223508 ENSG00000223509 ENSG00000223546 ENSG00000223559 ENSG00000223612 ENSG00000223635 ENSG00000223650 ENSG00000223653 ENSG00000223657 ENSG00000223715 ENSG00000223725 ENSG00000223734 ENSG00000223745 ENSG00000223749 ENSG00000223768 ENSG00000223774 ENSG00000223791 ENSG00000223797
ENSG00000223799 ENSG00000223804 ENSG00000223812 ENSG00000223813 ENSG00000223867 ENSG00000223935 ENSG00000224001 ENSG00000224032 ENSG00000224043 ENSG00000224063 ENSG00000224066 ENSG00000224078 ENSG00000224080 ENSG00000224086 ENSG00000224093 ENSG00000224128 ENSG00000224157 ENSG00000224187 ENSG00000224188 ENSG00000224235 ENSG00000224260 ENSG00000224291 ENSG00000224307 ENSG00000224309 ENSG00000224311
ENSG00000224318 ENSG00000224321 ENSG00000224322 ENSG00000224334 ENSG00000224357 ENSG00000224358 ENSG00000224388 ENSG00000224412 ENSG00000224415 ENSG00000224418 ENSG00000224441 ENSG00000224458 ENSG00000224467 ENSG00000224497 ENSG00000224505 ENSG00000224579 ENSG00000224614 ENSG00000224616 ENSG00000224647 ENSG00000224656 ENSG00000224680 ENSG00000224711 ENSG00000224727 ENSG00000224786 ENSG00000224806
ENSG00000224807 ENSG00000224829 ENSG00000224856 ENSG00000224864 ENSG00000224886 ENSG00000224887 ENSG00000224897 ENSG00000224927 ENSG00000224971 ENSG00000224988 ENSG00000225027 ENSG00000225039 ENSG00000225046 ENSG00000225055 ENSG00000225122 ENSG00000225138 ENSG00000225170 ENSG00000225173 ENSG00000225194 ENSG00000225205 ENSG00000225216 ENSG00000225253 ENSG00000225259 ENSG00000225264 ENSG00000225292
ENSG00000225302 ENSG00000225329 ENSG00000225347 ENSG00000225350 ENSG00000225360 ENSG00000225398 ENSG00000225401 ENSG00000225402 ENSG00000225407 ENSG00000225422 ENSG00000225442 ENSG00000225446 ENSG00000225506 ENSG00000225510 ENSG00000225511 ENSG00000225513 ENSG00000225521 ENSG00000225536 ENSG00000225580 ENSG00000225638 ENSG00000225642 ENSG00000225675 ENSG00000225693 ENSG00000225727 ENSG00000225728
ENSG00000225746 ENSG00000225760 ENSG00000225806 ENSG00000225813 ENSG00000225850 ENSG00000225864 ENSG00000225879 ENSG00000225880 ENSG00000225905 ENSG00000225914 ENSG00000225931 ENSG00000225938 ENSG00000225969 ENSG00000225975 ENSG00000225978 ENSG00000225979 ENSG00000225981 ENSG00000226007 ENSG00000226025 ENSG00000226036 ENSG00000226040 ENSG00000226043 ENSG00000226048 ENSG00000226054 ENSG00000226067
ENSG00000226074 ENSG00000226085 ENSG00000226133 ENSG00000226193 ENSG00000226200 ENSG00000226205 ENSG00000226212 ENSG00000226213 ENSG00000226239 ENSG00000226273 ENSG00000226301 ENSG00000226314 ENSG00000226330 ENSG00000226355 ENSG00000226386 ENSG00000226419 ENSG00000226435 ENSG00000226445 ENSG00000226465 ENSG00000226472 ENSG00000226510 ENSG00000226553 ENSG00000226564 ENSG00000226580 ENSG00000226604
ENSG00000226644 ENSG00000226652 ENSG00000226659 ENSG00000226664 ENSG00000226747 ENSG00000226756 ENSG00000226767 ENSG00000226773 ENSG00000226779 ENSG00000226781 ENSG00000226783 ENSG00000226803 ENSG00000226819 ENSG00000226822 ENSG00000226853 ENSG00000226856 ENSG00000226859 ENSG00000226863 ENSG00000226864 ENSG00000226875 ENSG00000226878 ENSG00000226886 ENSG00000226900 ENSG00000226912 ENSG00000226933
ENSG00000226944 ENSG00000226954 ENSG00000226964 ENSG00000226965 ENSG00000227014 ENSG00000227028 ENSG00000227036 ENSG00000227038 ENSG00000227110 ENSG00000227123 ENSG00000227141 ENSG00000227175 ENSG00000227179 ENSG00000227181 ENSG00000227195 ENSG00000227198 ENSG00000227203 ENSG00000227262 ENSG00000227271 ENSG00000227295 ENSG00000227370 ENSG00000227376 ENSG00000227397 ENSG00000227398 ENSG00000227413
ENSG00000227438 ENSG00000227468 ENSG00000227482 ENSG00000227486 ENSG00000227492 ENSG00000227540 ENSG00000227541 ENSG00000227543 ENSG00000227589 ENSG00000227604 ENSG00000227616 ENSG00000227634 ENSG00000227638 ENSG00000227671 ENSG00000227702 ENSG00000227755 ENSG00000227775 ENSG00000227776 ENSG00000227790 ENSG00000227799 ENSG00000227803 ENSG00000227834 ENSG00000227864 ENSG00000227910 ENSG00000227938
ENSG00000227946 ENSG00000227953 ENSG00000227959 ENSG00000227962 ENSG00000228007 ENSG00000228015 ENSG00000228020 ENSG00000228040 ENSG00000228043 ENSG00000228044 ENSG00000228065 ENSG00000228076 ENSG00000228098 ENSG00000228144 ENSG00000228146 ENSG00000228175 ENSG00000228196 ENSG00000228201 ENSG00000228218 ENSG00000228236 ENSG00000228238 ENSG00000228242 ENSG00000228247 ENSG00000228252 ENSG00000228265
ENSG00000228274 ENSG00000228288 ENSG00000228293 ENSG00000228322 ENSG00000228323 ENSG00000228327 ENSG00000228340 ENSG00000228347 ENSG00000228350 ENSG00000228354 ENSG00000228393 ENSG00000228404 ENSG00000228430 ENSG00000228432 ENSG00000228445 ENSG00000228450 ENSG00000228481 ENSG00000228485 ENSG00000228492 ENSG00000228506 ENSG00000228547 ENSG00000228616 ENSG00000228624 ENSG00000228667 ENSG00000228695
ENSG00000228702 ENSG00000228709 ENSG00000228737 ENSG00000228750 ENSG00000228757 ENSG00000228770 ENSG00000228782 ENSG00000228791 ENSG00000228801 ENSG00000228816 ENSG00000228823 ENSG00000228825 ENSG00000228839 ENSG00000228848 ENSG00000228903 ENSG00000228917 ENSG00000228918 ENSG00000228933 ENSG00000228953 ENSG00000228956 ENSG00000228957 ENSG00000228962 ENSG00000229010 ENSG00000229020 ENSG00000229048
ENSG00000229068 ENSG00000229081 ENSG00000229097 ENSG00000229104 ENSG00000229143 ENSG00000229155 ENSG00000229167 ENSG00000229172 ENSG00000229186 ENSG00000229204 ENSG00000229241 ENSG00000229259 ENSG00000229273 ENSG00000229282 ENSG00000229291 ENSG00000229299 ENSG00000229334 ENSG00000229386 ENSG00000229388 ENSG00000229401 ENSG00000229421 ENSG00000229466 ENSG00000229473 ENSG00000229485 ENSG00000229498
ENSG00000229532 ENSG00000229539 ENSG00000229559 ENSG00000229582 ENSG00000229590 ENSG00000229594 ENSG00000229609 ENSG00000229612 ENSG00000229647 ENSG00000229652 ENSG00000229666 ENSG00000229694 ENSG00000229703 ENSG00000229715 ENSG00000229751 ENSG00000229758 ENSG00000229766 ENSG00000229805 ENSG00000229836 ENSG00000229862 ENSG00000229927 ENSG00000229931 ENSG00000229947 ENSG00000229948 ENSG00000229970
ENSG00000229989 ENSG00000230021 ENSG00000230022 ENSG00000230061 ENSG00000230068 ENSG00000230084 ENSG00000230091 ENSG00000230097 ENSG00000230098 ENSG00000230101 ENSG00000230104 ENSG00000230124 ENSG00000230157 ENSG00000230183 ENSG00000230185 ENSG00000230201 ENSG00000230258 ENSG00000230271 ENSG00000230309 ENSG00000230310 ENSG00000230337 ENSG00000230400 ENSG00000230415 ENSG00000230428 ENSG00000230438
ENSG00000230485 ENSG00000230500 ENSG00000230521 ENSG00000230530 ENSG00000230535 ENSG00000230538 ENSG00000230555 ENSG00000230595 ENSG00000230607 ENSG00000230614 ENSG00000230618 ENSG00000230630 ENSG00000230641 ENSG00000230658 ENSG00000230668 ENSG00000230695 ENSG00000230710 ENSG00000230731 ENSG00000230757 ENSG00000230789 ENSG00000230807 ENSG00000230832 ENSG00000230866 ENSG00000230899 ENSG00000230910
ENSG00000230914 ENSG00000230932 ENSG00000230955 ENSG00000230992 ENSG00000231072 ENSG00000231079 ENSG00000231113 ENSG00000231123 ENSG00000231154 ENSG00000231160 ENSG00000231170 ENSG00000231188 ENSG00000231196 ENSG00000231210 ENSG00000231293 ENSG00000231294 ENSG00000231300 ENSG00000231304 ENSG00000231328 ENSG00000231366 ENSG00000231381 ENSG00000231424 ENSG00000231441 ENSG00000231467 ENSG00000231468
ENSG00000231503 ENSG00000231516 ENSG00000231525 ENSG00000231529 ENSG00000231536 ENSG00000231550 ENSG00000231565 ENSG00000231566 ENSG00000231584 ENSG00000231585 ENSG00000231622 ENSG00000231648 ENSG00000231654 ENSG00000231703 ENSG00000231711 ENSG00000231712 ENSG00000231747 ENSG00000231770 ENSG00000231793 ENSG00000231802 ENSG00000231808 ENSG00000231822 ENSG00000231840 ENSG00000231856 ENSG00000231881
ENSG00000231909 ENSG00000231920 ENSG00000231937 ENSG00000231991 ENSG00000232022 ENSG00000232024 ENSG00000232044 ENSG00000232065 ENSG00000232098 ENSG00000232104 ENSG00000232117 ENSG00000232155 ENSG00000232185 ENSG00000232202 ENSG00000232203 ENSG00000232238 ENSG00000232281 ENSG00000232298 ENSG00000232332 ENSG00000232342 ENSG00000232352 ENSG00000232354 ENSG00000232380 ENSG00000232391 ENSG00000232412
ENSG00000232445 ENSG00000232454 ENSG00000232480 ENSG00000232498 ENSG00000232504 ENSG00000232599 ENSG00000232633 ENSG00000232663 ENSG00000232668 ENSG00000232702 ENSG00000232725 ENSG00000232727 ENSG00000232728 ENSG00000232735 ENSG00000232736 ENSG00000232789 ENSG00000232824 ENSG00000232874 ENSG00000232896 ENSG00000232903 ENSG00000232909 ENSG00000232912 ENSG00000232916 ENSG00000232983 ENSG00000232989
ENSG00000233008 ENSG00000233010 ENSG00000233021 ENSG00000233040 ENSG00000233058 ENSG00000233098 ENSG00000233099 ENSG00000233108 ENSG00000233109 ENSG00000233124 ENSG00000233139 ENSG00000233170 ENSG00000233203 ENSG00000233225 ENSG00000233246 ENSG00000233255 ENSG00000233259 ENSG00000233270 ENSG00000233275 ENSG00000233313 ENSG00000233352 ENSG00000233396 ENSG00000233405 ENSG00000233437 ENSG00000233438
ENSG00000233460 ENSG00000233480 ENSG00000233483 ENSG00000233487 ENSG00000233492 ENSG00000233509 ENSG00000233545 ENSG00000233547 ENSG00000233613 ENSG00000233639 ENSG00000233672 ENSG00000233713 ENSG00000233723 ENSG00000233747 ENSG00000233780 ENSG00000233797 ENSG00000233805 ENSG00000233806 ENSG00000233825 ENSG00000233836 ENSG00000233858 ENSG00000233868 ENSG00000233870 ENSG00000233871 ENSG00000233877
ENSG00000233891 ENSG00000233902 ENSG00000233928 ENSG00000233934 ENSG00000233937 ENSG00000233962 ENSG00000233974 ENSG00000233975 ENSG00000233996 ENSG00000234062 ENSG00000234076 ENSG00000234142 ENSG00000234159 ENSG00000234177 ENSG00000234193 ENSG00000234204 ENSG00000234206 ENSG00000234228 ENSG00000234233 ENSG00000234261 ENSG00000234267 ENSG00000234268 ENSG00000234279 ENSG00000234283 ENSG00000234304
ENSG00000234311 ENSG00000234323 ENSG00000234336 ENSG00000234350 ENSG00000234391 ENSG00000234393 ENSG00000234402 ENSG00000234418 ENSG00000234476 ENSG00000234494 ENSG00000234509 ENSG00000234515 ENSG00000234518 ENSG00000234534 ENSG00000234535 ENSG00000234556 ENSG00000234569 ENSG00000234571 ENSG00000234590 ENSG00000234595 ENSG00000234607 ENSG00000234620 ENSG00000234627 ENSG00000234629 ENSG00000234636
ENSG00000234663 ENSG00000234678 ENSG00000234685 ENSG00000234688 ENSG00000234690 ENSG00000234692 ENSG00000234695 ENSG00000234699 ENSG00000234773 ENSG00000234775 ENSG00000234782 ENSG00000234784 ENSG00000234811 ENSG00000234816 ENSG00000234819 ENSG00000234871 ENSG00000234922 ENSG00000234927 ENSG00000234928 ENSG00000234961 ENSG00000234962 ENSG00000234967 ENSG00000235010 ENSG00000235013 ENSG00000235021
ENSG00000235036 ENSG00000235042 ENSG00000235058 ENSG00000235072 ENSG00000235082 ENSG00000235083 ENSG00000235084 ENSG00000235137 ENSG00000235151 ENSG00000235159 ENSG00000235182 ENSG00000235189 ENSG00000235200 ENSG00000235214 ENSG00000235237 ENSG00000235280 ENSG00000235297 ENSG00000235338 ENSG00000235354 ENSG00000235379 ENSG00000235408 ENSG00000235420 ENSG00000235449 ENSG00000235454 ENSG00000235497
ENSG00000235501 ENSG00000235510 ENSG00000235522 ENSG00000235532 ENSG00000235549 ENSG00000235550 ENSG00000235617 ENSG00000235629 ENSG00000235636 ENSG00000235656 ENSG00000235665 ENSG00000235672 ENSG00000235681 ENSG00000235683 ENSG00000235685 ENSG00000235689 ENSG00000235701 ENSG00000235790 ENSG00000235816 ENSG00000235861 ENSG00000235910 ENSG00000235911 ENSG00000235924 ENSG00000235944 ENSG00000235945
ENSG00000235957 ENSG00000235988 ENSG00000236008 ENSG00000236015 ENSG00000236017 ENSG00000236021 ENSG00000236056 ENSG00000236107 ENSG00000236118 ENSG00000236153 ENSG00000236172 ENSG00000236200 ENSG00000236208 ENSG00000236244 ENSG00000236255 ENSG00000236269 ENSG00000236281 ENSG00000236307 ENSG00000236318 ENSG00000236325 ENSG00000236333 ENSG00000236347 ENSG00000236352 ENSG00000236365 ENSG00000236420
ENSG00000236431 ENSG00000236440 ENSG00000236447 ENSG00000236514 ENSG00000236519 ENSG00000236540 ENSG00000236550 ENSG00000236555 ENSG00000236617 ENSG00000236643 ENSG00000236658 ENSG00000236677 ENSG00000236710 ENSG00000236713 ENSG00000236750 ENSG00000236751 ENSG00000236773 ENSG00000236807 ENSG00000236816 ENSG00000236822 ENSG00000236848 ENSG00000236869 ENSG00000236890 ENSG00000236894 ENSG00000236900
ENSG00000236928 ENSG00000236939 ENSG00000236940 ENSG00000236942 ENSG00000237000 ENSG00000237004 ENSG00000237021 ENSG00000237026 ENSG00000237054 ENSG00000237121 ENSG00000237126 ENSG00000237137 ENSG00000237138 ENSG00000237141 ENSG00000237166 ENSG00000237169 ENSG00000237170 ENSG00000237193 ENSG00000237265 ENSG00000237268 ENSG00000237276 ENSG00000237298 ENSG00000237301 ENSG00000237331 ENSG00000237352
ENSG00000237379 ENSG00000237380 ENSG00000237419 ENSG00000237436 ENSG00000237438 ENSG00000237439 ENSG00000237451 ENSG00000237460 ENSG00000237517 ENSG00000237553 ENSG00000237555 ENSG00000237580 ENSG00000237586 ENSG00000237620 ENSG00000237637 ENSG00000237642 ENSG00000237643 ENSG00000237645 ENSG00000237646 ENSG00000237662 ENSG00000237676 ENSG00000237716 ENSG00000237749 ENSG00000237753 ENSG00000237758
ENSG00000237786 ENSG00000237797 ENSG00000237833 ENSG00000237835 ENSG00000237854 ENSG00000237861 ENSG00000237863 ENSG00000237864 ENSG00000237879 ENSG00000237901 ENSG00000237945 ENSG00000237947 ENSG00000237980 ENSG00000237982 ENSG00000238013 ENSG00000238022 ENSG00000238041 ENSG00000238045 ENSG00000238058 ENSG00000238123 ENSG00000238150 ENSG00000238166 ENSG00000238168 ENSG00000238221 ENSG00000238250
ENSG00000238266 ENSG00000238275 ENSG00000238279 ENSG00000238287 ENSG00000238290 ENSG00000238344 ENSG00000239207 ENSG00000239281 ENSG00000239332 ENSG00000239445 ENSG00000239500 ENSG00000239523 ENSG00000239552 ENSG00000239559 ENSG00000239569 ENSG00000239600 ENSG00000239719 ENSG00000239736 ENSG00000239793 ENSG00000239828 ENSG00000239831 ENSG00000239881 ENSG00000239899 ENSG00000239911 ENSG00000239967
ENSG00000239969 ENSG00000239985 ENSG00000240006 ENSG00000240036 ENSG00000240050 ENSG00000240063 ENSG00000240216 ENSG00000240246 ENSG00000240338 ENSG00000240375 ENSG00000240404 ENSG00000240412 ENSG00000240429 ENSG00000240489 ENSG00000240490 ENSG00000240524 ENSG00000240790 ENSG00000240800 ENSG00000240875 ENSG00000240995 ENSG00000241022 ENSG00000241134 ENSG00000241146 ENSG00000241286 ENSG00000241362
ENSG00000241397 ENSG00000241411 ENSG00000241434 ENSG00000241456 ENSG00000241473 ENSG00000241532 ENSG00000241556 ENSG00000241592 ENSG00000241621 ENSG00000241656 ENSG00000241661 ENSG00000241673 ENSG00000241721 ENSG00000241754 ENSG00000241907 ENSG00000241990 ENSG00000241993 ENSG00000242073 ENSG00000242136 ENSG00000242147 ENSG00000242195 ENSG00000242242 ENSG00000242292 ENSG00000242314 ENSG00000242337
ENSG00000242352 ENSG00000242387 ENSG00000242440 ENSG00000242531 ENSG00000242573 ENSG00000242602 ENSG00000242683 ENSG00000242703 ENSG00000242727 ENSG00000242737 ENSG00000242759 ENSG00000242911 ENSG00000242992 ENSG00000243022 ENSG00000243024 ENSG00000243027 ENSG00000243038 ENSG00000243225 ENSG00000243280 ENSG00000243300 ENSG00000243347 ENSG00000243349 ENSG00000243352 ENSG00000243402 ENSG00000243479
ENSG00000243491 ENSG00000243501 ENSG00000243620 ENSG00000243680 ENSG00000243686 ENSG00000243730 ENSG00000243766 ENSG00000243810 ENSG00000243915 ENSG00000243974 ENSG00000243993 ENSG00000243995 ENSG00000244036 ENSG00000244153 ENSG00000244167 ENSG00000244198 ENSG00000244239 ENSG00000244245 ENSG00000244265 ENSG00000244283 ENSG00000244300 ENSG00000244301 ENSG00000244331 ENSG00000244358 ENSG00000244422
ENSG00000244479 ENSG00000244513 ENSG00000244541 ENSG00000244560 ENSG00000244561 ENSG00000244573 ENSG00000244619 ENSG00000244627 ENSG00000244649 ENSG00000244730 ENSG00000244743 ENSG00000244879 ENSG00000245059 ENSG00000245112 ENSG00000245281 ENSG00000245322 ENSG00000245330 ENSG00000245468 ENSG00000245526 ENSG00000245552 ENSG00000245694 ENSG00000245750 ENSG00000245768 ENSG00000245904 ENSG00000245910
ENSG00000245958 ENSG00000246095 ENSG00000246100 ENSG00000246250 ENSG00000246263 ENSG00000246323 ENSG00000246334 ENSG00000246560 ENSG00000246596 ENSG00000246627 ENSG00000246877 ENSG00000246889 ENSG00000246982 ENSG00000247199 ENSG00000247317 ENSG00000247324 ENSG00000247373 ENSG00000247570 ENSG00000247699 ENSG00000247735 ENSG00000247844 ENSG00000248015 ENSG00000248019 ENSG00000248050 ENSG00000248092
ENSG00000248101 ENSG00000248118 ENSG00000248121 ENSG00000248127 ENSG00000248161 ENSG00000248180 ENSG00000248215 ENSG00000248222 ENSG00000248235 ENSG00000248238 ENSG00000248275 ENSG00000248278 ENSG00000248305 ENSG00000248334 ENSG00000248337 ENSG00000248409 ENSG00000248422 ENSG00000248503 ENSG00000248515 ENSG00000248538 ENSG00000248552 ENSG00000248574 ENSG00000248587 ENSG00000248640 ENSG00000248668
ENSG00000248676 ENSG00000248693 ENSG00000248727 ENSG00000248740 ENSG00000248785 ENSG00000248795 ENSG00000248796 ENSG00000248807 ENSG00000248846 ENSG00000248861 ENSG00000248903 ENSG00000248925 ENSG00000248949 ENSG00000248958 ENSG00000248993 ENSG00000248996 ENSG00000248999 ENSG00000249057 ENSG00000249069 ENSG00000249079 ENSG00000249085 ENSG00000249096 ENSG00000249098 ENSG00000249116 ENSG00000249140
ENSG00000249141 ENSG00000249149 ENSG00000249175 ENSG00000249216 ENSG00000249226 ENSG00000249238 ENSG00000249240 ENSG00000249249 ENSG00000249307 ENSG00000249319 ENSG00000249330 ENSG00000249332 ENSG00000249345 ENSG00000249407 ENSG00000249421 ENSG00000249423 ENSG00000249427 ENSG00000249494 ENSG00000249540 ENSG00000249551 ENSG00000249572 ENSG00000249590 ENSG00000249599 ENSG00000249650 ENSG00000249669
ENSG00000249673 ENSG00000249679 ENSG00000249689 ENSG00000249738 ENSG00000249740 ENSG00000249773 ENSG00000249779 ENSG00000249786 ENSG00000249819 ENSG00000249846 ENSG00000249852 ENSG00000249863 ENSG00000249898 ENSG00000249947 ENSG00000249960 ENSG00000249967 ENSG00000249996 ENSG00000250038 ENSG00000250039 ENSG00000250049 ENSG00000250061 ENSG00000250159 ENSG00000250202 ENSG00000250222 ENSG00000250243
ENSG00000250244 ENSG00000250247 ENSG00000250256 ENSG00000250264 ENSG00000250299 ENSG00000250309 ENSG00000250313 ENSG00000250332 ENSG00000250343 ENSG00000250344 ENSG00000250346 ENSG00000250349 ENSG00000250357 ENSG00000250362 ENSG00000250387 ENSG00000250411 ENSG00000250448 ENSG00000250485 ENSG00000250517 ENSG00000250519 ENSG00000250522 ENSG00000250529 ENSG00000250538 ENSG00000250546 ENSG00000250560
ENSG00000250576 ENSG00000250600 ENSG00000250622 ENSG00000250629 ENSG00000250634 ENSG00000250636 ENSG00000250644 ENSG00000250666 ENSG00000250678 ENSG00000250692 ENSG00000250698 ENSG00000250705 ENSG00000250749 ENSG00000250750 ENSG00000250762 ENSG00000250770 ENSG00000250825 ENSG00000250853 ENSG00000250900 ENSG00000250910 ENSG00000250914 ENSG00000250923 ENSG00000250938 ENSG00000250972 ENSG00000250979
ENSG00000250999 ENSG00000251003 ENSG00000251012 ENSG00000251015 ENSG00000251026 ENSG00000251038 ENSG00000251108 ENSG00000251118 ENSG00000251131 ENSG00000251137 ENSG00000251151 ENSG00000251161 ENSG00000251187 ENSG00000251209 ENSG00000251279 ENSG00000251298 ENSG00000251301 ENSG00000251309 ENSG00000251363 ENSG00000251396 ENSG00000251405 ENSG00000251427 ENSG00000251445 ENSG00000251484 ENSG00000251508
ENSG00000251516 ENSG00000251518 ENSG00000251521 ENSG00000251526 ENSG00000251535 ENSG00000251537 ENSG00000251550 ENSG00000251569 ENSG00000251583 ENSG00000251604 ENSG00000251623 ENSG00000251638 ENSG00000251644 ENSG00000251670 ENSG00000251680 ENSG00000251954 ENSG00000251967 ENSG00000252139 ENSG00000252211 ENSG00000252284 ENSG00000252690 ENSG00000252787 ENSG00000252850 ENSG00000253041 ENSG00000253067
ENSG00000253079 ENSG00000253086 ENSG00000253102 ENSG00000253125 ENSG00000253133 ENSG00000253135 ENSG00000253172 ENSG00000253196 ENSG00000253217 ENSG00000253224 ENSG00000253227 ENSG00000253237 ENSG00000253242 ENSG00000253257 ENSG00000253318 ENSG00000253320 ENSG00000253348 ENSG00000253364 ENSG00000253379 ENSG00000253383 ENSG00000253390 ENSG00000253395 ENSG00000253410 ENSG00000253445 ENSG00000253455
ENSG00000253477 ENSG00000253535 ENSG00000253543 ENSG00000253549 ENSG00000253552 ENSG00000253553 ENSG00000253582 ENSG00000253603 ENSG00000253618 ENSG00000253631 ENSG00000253633 ENSG00000253650 ENSG00000253669 ENSG00000253677 ENSG00000253680 ENSG00000253695 ENSG00000253702 ENSG00000253707 ENSG00000253720 ENSG00000253771 ENSG00000253794 ENSG00000253801 ENSG00000253819 ENSG00000253821 ENSG00000253832
ENSG00000253852 ENSG00000253865 ENSG00000253882 ENSG00000253885 ENSG00000253887 ENSG00000253893 ENSG00000253912 ENSG00000253917 ENSG00000253919 ENSG00000253930 ENSG00000253959 ENSG00000253968 ENSG00000253981 ENSG00000254010 ENSG00000254027 ENSG00000254037 ENSG00000254064 ENSG00000254067 ENSG00000254105 ENSG00000254112 ENSG00000254119 ENSG00000254127 ENSG00000254140 ENSG00000254197 ENSG00000254255
ENSG00000254271 ENSG00000254275 ENSG00000254286 ENSG00000254314 ENSG00000254328 ENSG00000254333 ENSG00000254348 ENSG00000254363 ENSG00000254367 ENSG00000254427 ENSG00000254454 ENSG00000254455 ENSG00000254481 ENSG00000254483 ENSG00000254487 ENSG00000254489 ENSG00000254496 ENSG00000254497 ENSG00000254518 ENSG00000254552 ENSG00000254553 ENSG00000254554 ENSG00000254593 ENSG00000254610 ENSG00000254633
ENSG00000254635 ENSG00000254644 ENSG00000254670 ENSG00000254678 ENSG00000254692 ENSG00000254699 ENSG00000254719 ENSG00000254732 ENSG00000254755 ENSG00000254762 ENSG00000254779 ENSG00000254780 ENSG00000254791 ENSG00000254798 ENSG00000254842 ENSG00000254854 ENSG00000254860 ENSG00000254871 ENSG00000254887 ENSG00000254906 ENSG00000254929 ENSG00000254957 ENSG00000254966 ENSG00000254973 ENSG00000254979
ENSG00000255045 ENSG00000255050 ENSG00000255051 ENSG00000255054 ENSG00000255063 ENSG00000255073 ENSG00000255093 ENSG00000255104 ENSG00000255109 ENSG00000255121 ENSG00000255123 ENSG00000255136 ENSG00000255139 ENSG00000255145 ENSG00000255149 ENSG00000255159 ENSG00000255182 ENSG00000255193 ENSG00000255198 ENSG00000255207 ENSG00000255234 ENSG00000255236 ENSG00000255254 ENSG00000255257 ENSG00000255265
ENSG00000255267 ENSG00000255292 ENSG00000255300 ENSG00000255326 ENSG00000255330 ENSG00000255339 ENSG00000255369 ENSG00000255400 ENSG00000255403 ENSG00000255427 ENSG00000255432 ENSG00000255439 ENSG00000255507 ENSG00000255508 ENSG00000255513 ENSG00000255517 ENSG00000255546 ENSG00000255568 ENSG00000255575 ENSG00000255581 ENSG00000255595 ENSG00000255663 ENSG00000255679 ENSG00000255730 ENSG00000255780
ENSG00000255790 ENSG00000255819 ENSG00000255835 ENSG00000255864 ENSG00000255872 ENSG00000255883 ENSG00000255910 ENSG00000255921 ENSG00000255966 ENSG00000255968 ENSG00000255977 ENSG00000255992 ENSG00000256007 ENSG00000256028 ENSG00000256030 ENSG00000256035 ENSG00000256044 ENSG00000256073 ENSG00000256077 ENSG00000256083 ENSG00000256100 ENSG00000256128 ENSG00000256151 ENSG00000256164 ENSG00000256167
ENSG00000256176 ENSG00000256206 ENSG00000256248 ENSG00000256276 ENSG00000256293 ENSG00000256343 ENSG00000256377 ENSG00000256407 ENSG00000256417 ENSG00000256424 ENSG00000256448 ENSG00000256450 ENSG00000256500 ENSG00000256514 ENSG00000256566 ENSG00000256591 ENSG00000256594 ENSG00000256615 ENSG00000256632 ENSG00000256646 ENSG00000256664 ENSG00000256720 ENSG00000256725 ENSG00000256734 ENSG00000256742
ENSG00000256745 ENSG00000256803 ENSG00000256804 ENSG00000256810 ENSG00000256825 ENSG00000256837 ENSG00000256844 ENSG00000256861 ENSG00000256898 ENSG00000256904 ENSG00000256943 ENSG00000256950 ENSG00000256951 ENSG00000256966 ENSG00000256982 ENSG00000256987 ENSG00000257052 ENSG00000257097 ENSG00000257126 ENSG00000257129 ENSG00000257135 ENSG00000257155 ENSG00000257221 ENSG00000257252 ENSG00000257271
